# POU3F2

Organism: Homo sapiens
Source: miEAA, miRTarBase mature

microRNAs (18):
- hsa-let-7a-5p
- hsa-miR-1256
- hsa-miR-153-5p
- hsa-miR-211-5p
- hsa-miR-221-3p
- hsa-miR-3152-5p
- hsa-miR-3153
- hsa-miR-335-3p
- hsa-miR-4297
- hsa-miR-4774-3p
- hsa-miR-5197-5p
- hsa-miR-5581-5p
- hsa-miR-5681a
- hsa-miR-6733-5p
- hsa-miR-6739-5p
- hsa-miR-6781-5p
- hsa-miR-6816-3p
- hsa-miR-6895-5p
